decreased establishment of chromatin silencing at centromere outer repeat region
Schizosaccharomyces pombe, PomBase single-locus phenotype annotations

A cellular process phenotype observed in the vegetative growth phase of the life cycle in which the establishment of chromatin silencing at centromere outer repeat regions is decreased.

Identifier: FYPO:0007223
Synonyms: decreased establishment of chromatin silencing at centromere outer repeat at centromere otr during vegetative growth; decreased establishment of chromatin silencing at centromere outer repeat at centromeric outer repeat during vegetative growth; reduced establishment of chromatin silencing at centromere outer repeat during vegetative growth
Parent terms: is a abnormal chromatin silencing at centromere outer repeat

Genes whose perturbation gives this phenotype (7):
- tri1 (CAF1 family ribonuclease): tri1delta (deletion, reporter gene assay) PMID:40063661
- pir2 (C2H2-type zinc finger domain-containing protein): pir2-1 (amino_acid_mutation, Not assayed or wild type, Other) PMID:42420319
- nxt3 (ubiquitin protease cofactor Nxt3): nxt3delta (deletion, reporter gene assay) PMID:40063661
- cpn1 (caprin): cpn1-R6A (amino_acid_mutation, Not assayed or wild type, reporter gene assay) PMID:40063661; cpn1delta (deletion, reporter gene assay) PMID:40063661
- pac1 (double-strand-specific ribonuclease Pac1): pac1-A342T (amino_acid_mutation, Not assayed or wild type, Other) PMID:42420319
- dhp1 (5'-3' exoribonuclease Dhp1): dhp1-2 (amino_acid_mutation, Not assayed or wild type, reporter gene assay) PMID:40063661
- mkt1 (post-transcriptional RNA stability regulator Mkt1): mkt1delta (deletion, reporter gene assay) PMID:31822915; mkt1delta (deletion, reporter gene assay) PMID:40063661
